MAPK13 (mitogen-activated protein kinase 13)
Homo sapiens, KEA3, STRING library

Content: functional partners from STRING

Associated proteins (2104):
A1BG-AS1, ABL1, ABL2, ABR, ABTB1, ACAD8, ACAP1, ACAP2, ACAP3, ACAT1, ACAT2, ACSL3, ACTA1, ACTA2, ACTB, ACTC1, ACTG1, ACTG2, ACTN1, ACTN2, ACTN3, ACTN4, ACTR3, ACVR1, ACVR1B,
ACVR1C, ACVR2A, ACVR2B, ACVRL1, ADAP1, ADAP2, ADCY1, ADCY10, ADCY2, ADCY3, ADCY4, ADCY5, ADCY6, ADCY7, ADCY8, ADCY9, ADGB, ADRB3, AEBP2, AFF4, AFG2A, AFG2B, AGAP1, AGAP10P, AGAP14P,
AGAP2, AGAP3, AGAP4, AGAP5, AGAP6, AGFG1, AGFG2, AHI1, AIF1, AJUBA, AKAP12, AKAP8, AKT1, AKT2, AKT3, ALAS1, ALAS2, ALDH18A1, ALK, ALPL, AMBRA1, AMHR2, AMPH, ANK1, ANK2,
ANK3, ANKAR, ANKDD1A, ANKDD1B, ANKEF1, ANKFY1, ANKHD1, ANKK1, ANKLE1, ANKMY2, ANKRA2, ANKRD1, ANKRD10, ANKRD16, ANKRD17, ANKRD18A, ANKRD18B, ANKRD2, ANKRD20A1, ANKRD20A2P, ANKRD20A3P, ANKRD20A4P, ANKRD22, ANKRD23, ANKRD24,
ANKRD26, ANKRD27, ANKRD28, ANKRD29, ANKRD30A, ANKRD30B, ANKRD30BL, ANKRD35, ANKRD36, ANKRD36B, ANKRD36C, ANKRD37, ANKRD39, ANKRD42, ANKRD44, ANKRD45, ANKRD46, ANKRD49, ANKRD50, ANKRD52, ANKRD53, ANKRD54, ANKRD55, ANKRD6, ANKRD60,
ANKRD61, ANKRD62, ANKRD63, ANKRD65, ANKRD66, ANKRD7, ANKRD9, ANKS1A, ANKS1B, ANKS3, ANKS4B, ANKS6, ANO1, AP1M2, AP3S1, APEX1, APPL1, APPL2, AQP10, AQP3, AQP7, AQP9, ARAF, ARAP1, ARAP2,
ARAP3, AREL1, ARF1, ARF3, ARF4, ARF5, ARF6, ARFGAP1, ARFGAP2, ARFGAP3, ARHGAP12, ARHGAP15, ARHGAP19, ARHGAP27, ARHGAP29, ARHGAP45, ARHGAP9, ARHGEF28, ARHGEF3, ARHGEF39, ARID4A, ARID4B, ARID5A, ARID5B, ARIH1,
ARL1, ARL10, ARL11, ARL13B, ARL14, ARL15, ARL16, ARL17A, ARL17B, ARL3, ARL4A, ARL4C, ARL4D, ARL5A, ARL5B, ARL5C, ARL6, ARL6IP1, ARL8A, ARL8B, ARL9, ARNT2, ARPC3, ARPC4, ASAP1,
ASAP2, ASAP3, ASB1, ASB10, ASB11, ASB12, ASB13, ASB14, ASB15, ASB16, ASB18, ASB2, ASB3, ASB4, ASB5, ASB6, ASB7, ASB8, ASB9, ASCC1, ASH2L, ASPM, ASZ1, ATAD1, ATAD2B,
ATF1, ATF2, ATF3, ATF7, ATM, ATP2A1, ATP2A2, ATP2A3, ATP2B1, ATP2B2, ATP2B3, ATP2B4, ATP2C1, ATP2C2, ATP5F1A, ATP5F1D, ATP5PB, ATP6V1A, ATP9B, ATR, AUH, AURKA, AURKB, AURKC, AXL,
BAG3, BAG6, BARD1, BATF, BATF2, BATF3, BBS10, BCAT1, BCKDK, BCL3, BCR, BIN1, BIN2, BIN3, BIRC6, BLK, BLNK, BMP2, BMP4, BMP7, BMPR1A, BMPR1B, BMPR2, BMX, BOLA2,
BOLA2B, BOLL, BORA, BPGM, BPNT2, BPTF, BRAF, BRD2, BRD3, BRD4, BRDT, BRPF1, BRPF3, BRSK1, BRSK2, BRWD1, BTBD3, BTF3, BTK, BTN2A2, BUB1B, BUB1B-PAK6, CABP1, CACNA1F, CACNG1,
CALM1, CALM2, CALM3, CALML3, CAMK1, CAMK1D, CAMK1G, CAMK2A, CAMK2B, CAMK2D, CAMK2G, CAMK4, CAMKK1, CAMKK2, CAMKV, CAPN1, CAPN10, CAPN11, CAPN12, CAPN13, CAPN14, CAPN15, CAPN2, CAPN3, CAPN5,
CAPN6, CAPN7, CAPN8, CAPN9, CAPRIN1, CAPS, CAPS2, CAPSL, CAPZA1, CARD16, CARD17P, CARD18, CARD6, CARD8, CARD9, CARM1, CASK, CASKIN1, CASKIN2, CASP1, CASP10, CASP14, CASP16P, CASP2, CASP3,
CASP4, CASP5, CASP6, CASP7, CASP8, CASP9, CAT, CBX1, CCDC12, CCDC120, CCDC144A, CCDC85A, CCDC85B, CCDC85C, CCDC90B, CCL2, CCNA1, CCNA2, CCNB1, CCNB2, CCNC, CCND2, CCNE1, CCNF, CCNG1,
CCNG2, CCNI, CCNK, CCNL1, CCT2, CCT3, CCT4, CCT5, CCT6A, CCT6B, CCT7, CCT8, CD2BP2, CD44, CDC14A, CDC14B, CDC20, CDC20B, CDC25A, CDC25B, CDC25C, CDC26, CDC27, CDC34, CDC37,
CDC37L1, CDC42, CDC42BPA, CDC42BPB, CDC42BPG, CDC42EP5, CDC45, CDC50B, CDC5L, CDC6, CDC7, CDH1, CDK1, CDK12, CDK13, CDK14, CDK15, CDK16, CDK17, CDK18, CDK2, CDK20, CDK3, CDK4, CDK6,
CDK7, CDK9, CDKN2A, CDKN2B, CDKN2C, CDKN2D, CDKN3, CDYL, CDYL2, CEBPA, CEBPB, CENPE, CEP55, CFAP52, CFLAR, CHEK1, CHEK2, CHFR, CHN1, CHN2, CHODL, CHORDC1, CHP1, CHP2, CHUK,
CIB1, CIB4, CIC, CIRBP, CIT, CKAP2L, CLCA1, CLDN7, CLHC1, CLIC6, CLK1, CLK2, CLK3, CLK4, CLTC, CLTCL1, CLU, CNBD2, CNN1, CNN2, CNN3, CNPPD1, COL22A1, COPG1, COPS2,
COX5B, CPLANE2, CPO, CREB1, CREB5, CRY1, CRY2, CS, CSK, CSNK1A1L, CSNK1D, CSNK2A1, CSNK2A2, CSNK2A3, CSTF2, CSTF2T, CTTNBP2, CUTA, CUX1, CUX2, CXCL8, CYB5A, CYB5B, CYB5D1, CYB5R1,
CYB5R2, CYB5R3, CYB5R4, CYB5R5, CYBA, CYBB, CYCS, CYP51A1, CYTIP, DAAM1, DAAM2, DAD1, DAPK1, DAPK2, DAPK3, DAXX, DAZL, DCAF11, DCAF7, DCC, DCLK1, DCLK2, DCLK3, DDIT3, DDIT4,
DDX3X, DDX6, DDX60, DDX60L, DES, DGKA, DHX15, DICER1, DIPK1B, DIRAS1, DIRAS2, DIRAS3, DIS3, DIS3L, DIS3L2, DLG1, DLG2, DLG3, DMC1, DMPK, DNAH8, DNAJA3, DNAJC10, DNAJC27, DNAJC6,
DRC11, DRC11L, DRD5, DROSHA, DSCAM, DSTYK, DUOX1, DUOX2, DUSP1, DUSP10, DUSP12, DUSP13B, DUSP14, DUSP15, DUSP16, DUSP18, DUSP19, DUSP2, DUSP21, DUSP22, DUSP23, DUSP26, DUSP28, DUSP29, DUSP3,
DUSP4, DUSP5, DUSP6, DUSP7, DUSP8, DUSP9, DVL1, DVL2, DVL3, DYNC1H1, DYNC1LI1, DYNC1LI2, DYRK1A, DYRK1B, DYRK2, DYRK3, DYRK4, E4F1, ECHDC1, ECHDC2, ECHS1, ECI1, ECI2, ECPAS, EEF1A1,
EEF1A2, EEF1B2, EEF1D, EEF1G, EEF2, EEF2K, EEPD1, EFEMP1, EFHB, EFL1, EFNB3, EFTUD2, EGFR, EGR1, EHBP1, EHBP1L1, EHHADH, EIF2AK4, EIF2B1, EIF2B4, EIF4A3, EIF4B, EIF4EBP1, EIF4EBP2, EIF4G3,
EIF4H, ELK1, ELK3, ELK4, EMP3, ENY2, EPHA1, EPHA10, EPHA2, EPHA3, EPHA4, EPHA5, EPHA6, EPHA7, EPHA8, EPHB1, EPHB2, EPHB3, EPHB4, EPHB6, EPM2A, ERAS, ERBB2, ERBB3, ERBB4,
ERCC4, ERF, ERG, ERN1, ERN2, ESPL1, ESPN, ESPNL, ESR1, ESR2, ESS2, ESYT2, ETHE1, ETS1, ETS2, ETV1, ETV2, ETV3, ETV3L, ETV4, ETV5, EXOSC9, EZR, FA2H, FAM53B,
FANCM, FANK1, FARSB, FBLIM1, FBXO17, FBXO27, FBXO3, FBXO42, FCER1G, FCHO1, FCHO2, FDFT1, FEM1A, FEM1B, FEM1C, FEN1, FER, FERMT2, FES, FEV, FGF12, FGR, FHDC1, FHL1, FHL2,
FHL3, FHL5, FIGN, FIGNL1, FKBP4, FLI1, FMN1, FMN2, FMNL1, FNDC1, FNTB, FOS, FOSB, FOSL1, FOSL2, FOXO1, FOXO3, FOXO4, FOXO6, FPR1, FRK, FRMD4A, FRMD4B, FRMPD2, FUT6,
FYN, FYRD1, FZR1, G2E3, G3BP1, G3BP2, GABPA, GABPB1, GABPB2, GADD45GIP1, GAK, GAPDH, GAPVD1, GARNL3, GARS1, GAS2L3, GAS7, GATA4, GCAT, GDI1, GDI2, GEM, GFM1, GFPT1, GFPT2,
GFUS, GGA3, GINS2, GIT1, GIT2, GLCE, GLIS2, GLRX3, GLRX5, GMIP, GNA11, GNA12, GNA13, GNA14, GNA15, GNAI1, GNAI2, GNAI3, GNAL, GNAO1, GNAQ, GNAS, GNAT1, GNAT2, GNAT3,
GNAZ, GNB1, GNB2, GNB3, GNB4, GNB5, GNG10, GNG11, GNG12, GNG13, GNG2, GNG3, GNG4, GNG5, GNG7, GNG8, GNGT1, GNGT2, GPD1, GPD1L, GPN2, GPX4, GRB2, GRID2IP, GRIN1,
GRPEL1, GSK3A, GSK3B, GSPT1, GSPT2, GSR, GSTZ1, GTF2A2, GTSE1, GUCY1A1, GUCY1A2, GUCY1B1, GUCY2C, GUCY2D, GUCY2F, H3C1, H3C10, H3C11, H3C12, H3C2, H3C3, H3C4, H3C6, H3C7, H3C8,
HACE1, HADHA, HADHB, HAL, HCK, HDAC1, HDAC10, HDAC2, HDAC3, HDAC4, HDAC5, HDAC6, HDAC7, HDAC9, HDLBP, HECTD1, HECTD2, HECTD3, HECW1, HECW2, HELZ2, HERC3, HERC4, HERC5, HERC6,
HIBCH, HIPK1, HIPK2, HIPK3, HMGCR, HNF4A, HNF4G, HNRNPA0, HNRNPA1, HNRNPA1L2, HNRNPA2B1, HNRNPA3, HNRNPAB, HNRNPC, HNRNPCL1, HNRNPCL2, HNRNPD, HNRNPDL, HNRNPM, HRAS, HS2ST1, HSD17B8, HSF1, HSF2, HSF4,
HSF5, HSFX1, HSFX2, HSP90AA1, HSP90AB1, HSP90B1, HSPA1L, HSPA4, HSPA4L, HSPA5, HSPA6, HSPA9, HSPB1, HSPB2, HSPB3, HSPD1, HSPH1, HTRA2, HUNK, HUWE1, IFI30, IGDCC3, IGDCC4, IGF1R, IKBIP,
IKBKB, IKBKE, IKZF3, IKZF5, IL13, IL18, IL1B, IL1R2, IL4I1, IL6, ILF2, ILK, ILKAP, ILRUN, INA, INAVA, INF2, INHBE, INPP5D, INS, INSR, INSRR, INVS, IP6K1, IP6K2,
IP6K3, IPMK, IPO7, IPO8, IQGAP1, IRAK1, IRAK2, IRAK3, IRAK4, ISCU, ISYNA1, ITCH, ITGA1, ITGB1, ITGB2, ITGB5, ITGB6, ITK, ITSN1, ITSN2, IVL, JAK1, JAK2, JAK3, JARID2,
JDP2, JUN, JUNB, JUND, KANK1, KANK2, KANK3, KANK4, KAZALD1, KCNK6, KDM1A, KDM1B, KDM6A, KDM6B, KDR, KIDINS220, KIF11, KIF14, KIF16B, KIF18A, KIF18B, KIF19, KIF5A, KIF5B, KIF5C,
KIFC3, KLF10, KLF13, KLF17, KLF4, KLHDC1, KLHDC10, KLHDC2, KLHDC9, KLHL24, KLHL29, KPNB1, KRAS, KREMEN1, KREMEN2, KRT20, KSR1, KSR2, LAMTOR3, LANCL1, LCK, LDHA, LDHB, LEO1, LIMCH1,
LIMD1, LIMK1, LIMK2, LIMS1, LIMS2, LIMS3, LIMS4, LINS1, LIPF, LIPT2, LMCD1, LMLN, LMNA, LMNB1, LMNB2, LMNTD1, LMNTD2, LMO7, LONRF2, LPGAT1, LPP, LRRC17, LRRK1, LRRK2, LSR,
LTK, LYN, MAGI1, MAGI2, MAGI3, MAGIX, MAGOH, MAGOHB, MAK, MALRD1, MAMDC4, MAOA, MAOB, MAP1S, MAP2K1, MAP2K2, MAP2K3, MAP2K4, MAP2K5, MAP2K6, MAP2K7, MAP3K1, MAP3K10, MAP3K11, MAP3K13,
MAP3K14, MAP3K15, MAP3K19, MAP3K2, MAP3K20, MAP3K21, MAP3K3, MAP3K4, MAP3K5, MAP3K6, MAP3K7, MAP3K8, MAP3K9, MAP4K1, MAPK1, MAPK10, MAPK11, MAPK12, MAPK14, MAPK15, MAPK1IP1L, MAPK3, MAPK6, MAPK8, MAPK8IP2,
MAPK8IP3, MAPK9, MAPKAP1, MAPKAPK2, MAPKAPK3, MAPKAPK5, MAPRE1, MAPRE2, MAPRE3, MAPT, MAST1, MATK, MAX, MAZ, MBP, MCM2, MCM3, MCM4, MCM5, MCM6, MCM7, MCM8, MCM9, MCMDC2, MECR,
MED1, MEF2A, MEF2B, MEF2C, MEF2D, MEIOSIN, MELK, MERTK, MEST, MET, METTL14, METTL3, MFAP4, MIB1, MIB2, MKKS, MKNK1, MKNK2, MKRN1, MKRN2OS, MLKL, MMP13, MMP9, MOK, MOS,
MPHOSPH8, MPPE1, MRAS, MRPL44, MRPS2, MRPS23, MRPS33, MSN, MST1, MST1R, MTOR, MTPN, MTREX, MUC5AC, MUC5B, MUS81, MUSK, MYC, MYCBP2, MYD88, MYEF2, MYG1, MYH1, MYH10, MYH11,
MYH3, MYH4, MYH6, MYH7, MYH7B, MYH8, MYH9, MYLK2, MYLK3, MYLK4, MYO1F, MYO1G, MYO5A, MYO5B, MYO5C, MYO9A, MYO9B, NAA15, NAA16, NANOG, NAXD, NAXE, NBEA, NBR1, NCAM1,
NCAM2, NCBP1, NCBP2, NCBP2L, NCF1, NCF2, NCF4, NCK1, NCK2, NCOA2, NCOA3, NEDD4, NEDD4L, NEFH, NEFL, NEFM, NEK1, NEK10, NEK11, NEK2, NEK3, NEK4, NEK5, NEK6, NEK7,
NEK8, NEK9, NELFB, NEO1, NET1, NF1, NF2, NFAT5, NFE2L1, NFKB1, NFKB2, NFKBIA, NFKBIB, NFKBID, NFKBIE, NFKBIZ, NFYA, NGF, NIM1K, NISCH, NKPD1, NLN, NLRC5, NLRP4, NLRP5,
NLRP6, NLRP9, NLRX1, NME1, NME1-NME2, NME2, NME3, NME4, NME5, NME6, NME7, NME8, NME9, NOD1, NOD2, NOM1, NOP14, NOTCH1, NOX1, NOX3, NPDC1, NPR1, NPR2, NPR3, NRARP,
NRAS, NRG2, NSF, NTRK1, NTRK2, NTRK3, NUAK1, NUAK2, NUDT12, NUDT14, NUP107, NUP153, NUP37, NVL, OBSCN, OGT, ORC1, OSR2, OXA1L, OXNAD1, OXSR1, PAAF1, PAF1, PAK1, PAK2,
PAK3, PAK4, PAK5, PASK, PATZ1, PBK, PBRM1, PC, PCBP1, PCBP2, PCBP3, PCBP4, PCID2, PCMT1, PCYT1A, PCYT1B, PDGFC, PDGFRB, PDHB, PDIK1L, PDK1, PDK2, PDK3, PDK4, PDP1,
PDP2, PDPK1, PEA15, PER1, PER2, PER3, PEX1, PEX6, PFDN2, PFN1, PFN2, PFN4, PGGT1B, PGK1, PGK2, PGR, PGS1, PHACTR1, PHACTR2, PHACTR3, PHACTR4, PHKG1, PHKG2, PHLPP1, PHLPP2,
PHTF1, PI4KA, PI4KB, PIAS1, PIAS2, PIAS3, PIAS4, PICK1, PIDD1, PIGG, PIH1D1, PIK3C2A, PIK3C2B, PIK3C2G, PIK3C3, PIK3CA, PIK3CB, PIK3CD, PIK3CG, PIK3R1, PIKFYVE, PIM1, PIM2, PIM3, PKDCC,
PKM, PKMYT1, PKN1, PKN2, PKN3, PLA2G2C, PLAG1, PLAGL2, PLCB1, PLCB2, PLCB3, PLCB4, PLCD1, PLCD3, PLCD4, PLCE1, PLCG1, PLCG2, PLCH1, PLCH2, PLCL1, PLCL2, PLCZ1, PLD1, PLD2,
PLD6, PLEK2, PLEKHA5, PLEKHA7, PLEKHG6, PLPPR2, PLS1, PMF1, PNCK, PNPLA6, PNPLA7, POGZ, POLE2, POLK, POLR1A, POLR2A, POLR2C, POLR3A, POTEE, POTEF, POTEI, POTEJ, PP2D1, PPARGC1A, PPCDC,
PPEF1, PPEF2, PPIB, PPIP5K1, PPIP5K2, PPM1A, PPM1B, PPM1D, PPM1E, PPM1F, PPM1G, PPM1K, PPM1L, PPM1N, PPP1CA, PPP1CB, PPP1CC, PPP1R12A, PPP1R12B, PPP1R12C, PPP1R16A, PPP1R16B, PPP1R27, PPP1R3C, PPP2CA,
PPP2CB, PPP2R2A, PPP2R2B, PPP2R2C, PPP2R2D, PPP3CA, PPP3CB, PPP3CC, PPP3R1, PPP3R2, PPP4C, PPP5C, PPP5D1P, PPP6C, PPTC7, PRDM10, PRDX1, PRDX2, PRDX3, PRDX4, PRDX6, PRICKLE1, PRICKLE2, PRICKLE3, PRICKLE4,
PRKAA1, PRKAA2, PRKACA, PRKACB, PRKACG, PRKAG1, PRKAG2, PRKAG3, PRKAR1A, PRKAR1B, PRKAR2A, PRKAR2B, PRKCD, PRKCE, PRKCH, PRKCI, PRKCQ, PRKCZ, PRKDC, PRKG1, PRKG2, PRKX, PRMT5, PRPH, PRPS1,
PRPS1L1, PRPS2, PRR11, PRTG, PSKH1, PSKH2, PSMD1, PSMD10, PSME4, PSTPIP1, PSTPIP2, PTEN, PTGS1, PTGS2, PTK2, PTK2B, PTK6, PTK7, PTPDC1, PTPN1, PTPN11, PTPN12, PTPN13, PTPN14, PTPN18,
PTPN2, PTPN20, PTPN21, PTPN22, PTPN23, PTPN3, PTPN4, PTPN5, PTPN6, PTPN7, PTPN9, PTPRA, PTPRB, PTPRC, PTPRD, PTPRE, PTPRF, PTPRG, PTPRH, PTPRJ, PTPRK, PTPRM, PTPRN, PTPRN2, PTPRO,
PTPRQ, PTPRR, PTPRS, PTPRT, PTPRU, PTPRZ1, PTTG1, PUM1, PUM2, QKI, RAB11A, RAB11B, RAB12, RAB14, RAB21, RAB25, RAB2A, RAB2B, RAB39A, RAB39B, RAB42, RAB4A, RAB4B, RABEPK, RABGEF1,
RABGGTB, RABL2A, RABL2B, RAC1, RAC2, RAC3, RACK1, RAD1, RAD51, RAD51B, RAD51C, RAD51D, RAF1, RAI14, RALA, RALB, RALGAPA1, RALGAPA2, RALGPS1, RALGPS2, RALY, RALYL, RAP1A, RAP1B, RAP1GAP,
RAP1GAP2, RAP2A, RAP2B, RAP2C, RAPGEF1, RAPGEF3, RAPGEF4, RASD1, RASD2, RASGEF1B, RASGRF1, RASGRF2, RASGRP1, RASGRP2, RASGRP3, RASGRP4, RASL10A, RASL10B, RASL11A, RASL11B, RASL12, RAVER1, RBM3, RBM34, RBMX2,
RCSD1, RDX, REM1, REM2, RERG, RERGL, RESP18, RFXANK, RGL3, RGL4, RGS2, RHBDL3, RHEB, RHEBL1, RHOA, RHOB, RHOBTB1, RHOBTB2, RHOBTB3, RHOC, RHOD, RHOF, RHOG, RHOH, RHOJ,
RHOQ, RHOT1, RHOT2, RHOU, RHOV, RIOK2, RIPK1, RIPK2, RIPK3, RIPK4, RIT1, RIT2, RNASEL, RND1, RND2, RND3, RNF103, RNF17, RNF44, RNF8, ROCK1, ROCK2, ROR1, ROR2, ROS1,
RPAP3, RPN1, RPP38, RPS14, RPS18, RPS21, RPS6, RPS6KA1, RPS6KA2, RPS6KA3, RPS6KA4, RPS6KA5, RPS6KA6, RPS6KB1, RPS6KB2, RPS6KC1, RPS6KL1, RRAD, RRAS, RRAS2, RSRP1, RTCB, RUVBL1, RUVBL2, RXRB,
S100A13, S100A3, SACM1L, SAPCD2, SCAND3, SCEL, SCNN1B, SDK2, SEC61B, SENP6, SENP7, SET, SETSIP, SF3A3, SFN, SGIP1, SGK1, SGK2, SGK3, SGTA, SGTB, SH3PXD2A, SH3PXD2B, SH3YL1, SHANK1,
SHANK2, SHC1, SIAH2, SIPA1, SIPA1L1, SIPA1L2, SIPA1L3, SKIC2, SKIC3, SLC26A8, SLC2A1, SLC2A10, SLC2A12, SLC2A13, SLC2A6, SLC2A8, SLC44A2, SLC44A4, SLC44A5, SLC66A1, SLC66A2, SLC9A1, SLC9A2, SLC9A3, SLC9A4,
SLC9A5, SLC9A6, SLC9A7, SLC9A8, SLC9A9, SLC9B1, SLC9B2, SLC9C1, SLC9C2, SLF1, SLIRP, SLMAP, SMAD1, SMAD2, SMAD3, SMAD4, SMAD5, SMAD9, SMAP1, SMAP2, SMARCA2, SMARCA4, SMARCB1, SMG1, SMPD2,
SMTNL2, SMURF1, SMURF2, SMYD1, SMYD2, SMYD3, SMYD4, SMYD5, SNCAIP, SNRK, SNRNP35, SNRNP70, SNRPE, SNX15, SOD1, SOD2, SOD3, SOS1, SOS2, SOWAHC, SOX1, SOX10, SOX11, SOX12, SOX13,
SOX14, SOX15, SOX17, SOX18, SOX2, SOX21, SOX3, SOX30, SOX4, SOX5, SOX6, SOX7, SOX8, SOX9, SP1, SP4, SPAST, SPDEF, SPDL1, SPEG, SPINT1, SPRING1, SPRR1A, SPRR1B, SPRR3,
SPTLC1, SPTLC2, SPTLC3, SQSTM1, SRBD1, SRC, SRF, SRMS, SRPK1, SRPK2, SRPK3, SRSF1, SRSF10, SRSF12, SRSF4, SRSF5, SRSF6, SRSF9, SSH1, SSH2, SSH3, STARD5, STAT1, STIP1, STK11,
STK16, STK17A, STK17B, STK24, STK25, STK26, STK3, STK32A, STK32B, STK32C, STK33, STK35, STK38, STK38L, STK39, STK4, STK40, STKLD1, STMN1, STUB1, STYX, STYXL1, STYXL2, SUB1, SUGT1,
SUMO2, SUMO3, SUMO4, SUOX, SUPT20H, SUPT3H, SUPT4H1, SUPT5H, SUPT6H, SYCP1, SYK, TAB1, TAB2, TAB3, TADA2A, TADA2B, TAGLN, TAGLN2, TANC1, TANC2, TARBP2, TBC1D14, TBC1D16, TBK1, TBX2,
TBX3, TCEA1, TCEA2, TCEA3, TCEANC2, TCP1, TEAD1, TEAD2, TEAD3, TEAD4, TEC, TEN1-CDK3, TES, TESC, TESK1, TESK2, TFEC, TGFB3, TGFBR1, TGFBR2, TGM6, THOP1, TIA1, TIAL1, TIMM10,
TIRAP, TLE3, TMEM160, TMOD4, TNF, TNFAIP3, TNFRSF1A, TNFSF10, TNK1, TNKS, TNKS2, TNNI3K, TNS1, TNS2, TNS3, TNS4, TOM1, TOM1L1, TOM1L2, TOMM40L, TONSL, TOP2A, TP53, TPR, TPTE,
TPTE2, TRA2A, TRA2B, TRAF6, TRAP1, TREH, TRIB1, TRIB2, TRIB3, TRIM23, TRIO, TRIP12, TRIP13, TRIP6, TRNAU1AP, TRNP1, TRPA1, TRPS1, TRRAP, TSC2, TSPYL1, TSPYL2, TSPYL4, TSPYL5, TSPYL6,
TSSK1B, TSSK2, TSSK3, TSSK4, TSSK6, TTC33, TTC38, TTC4, TUBA1A, TUBA1B, TUBA1C, TUBA3C, TUBA3D, TUBA3E, TUBA4A, TUBA8, TUBAL3, TUBB, TUBB1, TUBB2A, TUBB2B, TUBB4A, TUBB4B, TUBB8, TUBB8B,
TUBD1, TUBE1, TUBG1, TUBG2, TUBGCP3, TUBGCP4, TUBGCP6, TUFM, TXK, TXN, TXNDC2, TXNDC8, TXNIP, TYK2, TYRO3, UACA, UBE2A, UBE2B, UBE2C, UBE2D1, UBE2D2, UBE2D3, UBE2D4, UBE2E1, UBE2E2,
UBE2E3, UBE2G1, UBE2I, UBE2J1, UBE2K, UBE2L3, UBE2L6, UBE2N, UBE2O, UBE2R2, UBE2S, UBE2T, UBE2U, UBE2W, UBE2Z, UBE3A, UBE3B, UBE3C, UBR5, UBXN7, UCP2, UCP3, UHMK1, ULK1, ULK2,
ULK3, UMPS, UQCRC2, UQCRQ, USH1G, USP10, USP32, VAPA, VAPB, VARS1, VARS2, VCP, VEGFA, VIM, VKORC1L1, VPS13D, VRK3, VTA1, WDR13, WDR27, WDR31, WDR38, WDR49, WDR5, WDR5B,
WDR77, WDR88, WDR90, WEE1, WEE2, WSB1, WSB2, WSCD1, WSCD2, WT1, WTIP, WWC1, WWC2, WWC3, WWP1, WWP2, WWTR1, XPO1, XPO5, XPO6, XRCC3, YAP1, YES1, YME1L1, YWHAB,
YY1, YY2, ZAP70, ZBTB17, ZBTB24, ZCRB1, ZFP1, ZFP3, ZFP36, ZFP36L1, ZFP36L2, ZFP57, ZFP91, ZFX, ZIC3, ZKSCAN4, ZMYND15, ZNF185, ZNF236, ZNF280A, ZNF320, ZNF366, ZNF532, ZNF541, ZNF576,
ZNF618, ZNF76, ZSCAN10, ZYX
